UTP11L
Homo sapiens, miEAA, NPInter mature

microRNAs (20):
hsa-miR-1243 hsa-miR-1246 hsa-miR-1248 hsa-miR-1287-5p hsa-miR-1290 hsa-miR-1299 hsa-miR-186-3p hsa-miR-202-3p hsa-miR-29a-3p hsa-miR-3126-3p hsa-miR-3167 hsa-miR-335-3p hsa-miR-452-3p hsa-miR-516b-3p hsa-miR-518c-3p hsa-miR-578 hsa-miR-593-3p hsa-miR-616-3p hsa-miR-630 hsa-miR-664a-3p
